Organism: Caenorhabditis elegans
Source: WormEnrichr library GO Molecular Function GeneRIF Predicted zscore
Set type: genes predicted for the term from their co-expression with genes already linked to it

Genes (200):
inx-22, mbtr-1, chs-1, duo-3, rad-54.L, sun-1, rga-3, wago-1, dgtr-1, cec-10, mip-2, msh-2, F41G3.6, K09E3.7, tim-1, duo-1, W06B4.1, set-24, mex-5, pgap-1, ima-1, msh-6, T24D1.2, plk-3, T24D1.3,
F26G1.1, rcor-1, R07B7.2, czw-1, T23H2.3, mex-1, C16A11.3, ima-2, gfat-2, glh-3, spd-2, Y37H2A.12, gla-3, herd-1, C16C8.12, nefr-1, ani-2, him-17, ifet-1, such-1, ntl-2.2, cpg-1, spd-5, lotr-1, hrde-1,
F55A11.4, lex-1, cgh-1, tbcd-1, C14B1.7, immt-2, T21B10.3, C17G10.1, orc-1, xnd-1, H31G24.3, sqv-5, hira-1, ced-3, B0205.9, F46B6.5, wee-1.3, tbc-2, bath-19, zim-3, W03C9.2, T21B10.4, klc-1, F54E12.2, R10H10.7,
T07C4.3, ubxn-6, T12C9.7, nse-4, plk-1, rpn-5, puf-11, ztf-20, asps-1, zwl-1, Y53C12A.11, xpf-1, kca-1, B0432.8, snpc-4, coh-4, sumv-1, memi-1, ari-1.4, egg-2, ufd-3, glh-2, oops-1, C27D9.1, rme-2,
mre-11, hpo-40, dna-2, him-3, C08F8.3, W05F2.6, drp-1, F55A12.5, npp-9, R06C7.2, F33G12.3, M116.5, wago-4, H04D03.2, cey-3, htp-3, pold-1, K11H3.8, T26A5.2, memi-2, sep-1, cpb-3, puf-5, elli-1, mip-1,
cbd-1, K05C4.4, C50B6.3, bath-15, rnp-8, rev-3, zif-1, npp-10, puf-8, T05F1.2, egc-2, samp-1, pid-5, cye-1, ints-2, rmh-1, F25G6.9, K09D9.12, Y65A5A.2, glp-1, klp-19, C30G12.6, F31F6.2, R119.1, aptf-3,
cdc-25.1, cpg-4, ints-7, cas-2, nop-1, nos-1, deps-1, him-6, hpr-17, D1044.6, hop-1, wdr-5.3, chl-1, smc-6, mct-5, cey-2, mut-7, F56C9.6, Y43E12A.3, usip-1, F45F2.10, fbxa-206, K11H3.4, syp-5, snpc-1.2,
C50E3.5, gld-3, egg-3, T22D1.5, rpap-2, mut-14, prg-1, memi-3, nemp-1, M01F1.8, bath-2, ythc-2, npp-15, ego-1, rtel-1, hrpk-2, heri-1, pash-1, icp-1, npp-14, clk-2, K12D12.5, puf-3, har-2, Y57A10A.31

Gene set: 3'-5' exonuclease activity (GO:0008408)
